GO term: rod photoreceptor outer segment
Species: Rattus norvegicus
Database: Gene Ontology annotations
Description: The outer segment of a vertebrate rod photoreceptor that contains sealed membrane discs that are not connected to the ciliary membrane and containing rhodopsin photoreceptor proteins.
Identifier: GO:0120200
Parent terms: is a photoreceptor outer segment
Aspect: cellular component
Evidence codes: IBA biological aspect of ancestor; IEA electronic annotation; ISO sequence orthology; ISS sequence or structural similarity

Genes annotated directly (10):
- Ank3 (ankyrin 3): located in, ISS; ISO
- Atp1a4 (ATPase Na+/K+ transporting subunit alpha 4): located in, ISO
- Cep290 (centrosomal protein 290): is active in, ISO
- Cnga1 (cyclic nucleotide gated channel subunit alpha 1): located in, ISS; ISO
- Cngb1 (cyclic nucleotide gated channel subunit beta 1): located in, ISS; IEA; ISO
- Gucy2f (guanylate cyclase 2F): is active in, IBA | located in, ISS; IEA; ISO
- Rd3 (RD3 regulator of GUCY2D): located in, IEA; ISO
- Slc24a1 (solute carrier family 24 member 1): located in, ISO
- Spata7 (spermatogenesis associated 7): is active in, IBA; ISO
- Tmem237 (transmembrane protein 237): located in, ISO
